Organism: Homo sapiens
Source: ChEA3 tissue library, muscle
Content: genes co-expressed with the factor in samples of this tissue

Co-expressed genes (300):
HOXC9, LBX1, TMEM143, CTDNEP1, CACNG1, LRRC20, SCN1B, FOXO4, DMTN, ZNF784, KLHL38, FXYD1, CACNG6, CNKSR1, ASB12, RTN2, IMPA2, TBX1, FHOD1, PPM1J, COX6A2, ADSS1, ARX, EN1, ST3GAL3,
SH2B2, DYNLL2, GAMT, RSAD1, SYPL2, KCNA7, FHL3, NKAIN1, LMO1, ASB10, QDPR, STAC3, TMOD4, SHISA4, HOXA10, CBX7, SGCA, GPIHBP1, UBAC1, HIF1AN, TCF15, SMDT1, MDH2, IPO13, DYRK1B,
DBNDD2, ECH1, ARAF, PEX5, DNAJB6, MACROD1, KCNJ12, PPP1R1A, CA4, FAM50B, LRRC14B, DUSP26, CMBL, TMEM52, GOT2, SAMM50, SEMA6C, CRAT, FBP2, MAP2K7, NOL3, PROB1, TECR, MAF1, DEXI,
TRIM7, MYOZ3, AVPR2, PDE4A, CUEDC1, COQ9, SLC37A4, SLC24A3, DHPS, PLPP7, PHKG1, HADH, PHYH, CLYBL, STK25, MAOB, VPS4A, PDK2, MFNG, ILRUN, ACADS, WDR62, LDHD, DENND4B, TMEM233,
MEF2D, CFAP46, S100A1, NEURL1, NLRX1, DVL1, CHRNA10, CARNS1, TMEM38A, C6orf136, DUSP29, C19orf47, TNNC2, CACNB1, DNASE1L1, BTBD6, RNF10, SCN4B, UBE2D4, MRPL38, DUSP13B, PGAM2, RPP25L, SLC29A2, CDNF,
FASTK, SLC25A11, RNF157, COX4I2, MRPS24, D2HGDH, FAM78B, WDTC1, RP11-64B16.2, TEF, TMEM11, EEF1A2, ACADVL, GYS1, MYLK2, RPUSD4, TADA2B, SIRT3, NATD1, LSM10, PABPC4, CARM1, ST6GALNAC2, KCNT1, KCNS3,
SBK1, RXRA, ASB16, PEBP4, HDAC11, TMEM150A, MAPK12, FBXW4, COQ10A, PTGDR2, ZNRF1, NDUFS2, STBD1, RGMA, TMEM201, ACHE, AIMP2, ZNF76, FAM220A, SLC38A3, PLAAT1, PPP3CB, MAMSTR, ANKRD23, CHCHD10,
HJV, UBL4A, ZNF524, CCDC28B, UCKL1, PRICKLE3, NRDC, RPL3L, ANK1, LINGO4, CIROZ, DBNDD1, NDRG2, PSMF1, RNF123, ATG4D, KCNJ11, TCEA3, UPK3A, TESK1, PLA2G4F, NUDT8, HIGD1B, GPT, ENSA,
CBFA2T3, ART1, CAMK2B, DCUN1D2, PERM1, RASD2, FITM1, MYADML2, ENDOG, CKM, ORAI1, CIMIP2B, MECR, SRRD, HIRIP3, MAP6D1, ATP5F1D, KEAP1, GMPR, ARHGEF15, MAPT, PGPEP1L, NMNAT3, UBE2B, SEMA4D,
CCDC69, ATP2B2, USF2, TRIP10, CIMAP1D, DHRS7C, POLR3GL, IFRD2, GTPBP6, SNX20, NPEPL1, EIF2B5, TBC1D17, LTAP1, ALDH5A1, MAP3K10, RILP, CPTP, KBTBD13, NDUFB10, PIP4K2B, DECR2, BAG1, PGM1, TRIM54,
SIRT2, LSMEM1, GIMAP7, C22orf39, TNNI2, EIF4E3, ESRRA, TCAP, AKTIP, EIF3J, RASA4, PFKFB1, TSPAN7, FAM89B, SPRYD7, CLIC5, TAFAZZIN, USP2, NDUFV1, GPD1, KANK3, DDO, RASA4B, GID4, TM6SF1,
PRSS56, P2RY2, SP2, TRIM50, HCCS, PRKAG3, STIM1, CUTC, PTP4A3, HEXIM2, HOXA7, PYGM, BCL7B, AAMDC, ZNF853, TUBA8, ENO3, SDR39U1, SPATA2, HOXC8, COQ8A, EXOC3, PARVB, KRT8P12, THRA

Transcription factor: HOXC10 (homeobox C10)
